microRNA set: long-chain fatty acid transport (GO:0015909)
Species: Rattus norvegicus
Database: miEAA, GO Annotations indirect mature

microRNAs (2):
rno-miR-27a-5p rno-miR-192-5p
